Phenotype: common atrioventricular valve
Species: Mus musculus
Database: Mouse Genome Informatics, Mammalian Phenotype annotations of single-gene genotypes
Description: the presence of a single atrioventricular valve instead of both a mitral and tricuspid valve, most commonly due to incomplete or failure of fetal atrioventricular canal septation
Identifier: MP:0010607
Synonyms: common AV valve
Parent terms: is a abnormal atrioventricular valve morphology

Genes whose perturbation gives this phenotype (15):
- Pkd1 (polycystin 1, transient receptor potential channel interacting): Pkd1<tm1Rsa>/Pkd1<tm1Rsa> PMID:11593033
- Zfpm2 (zinc finger protein, multitype 2): Zfpm2<tm1Sho>/Zfpm2<tm1Sho> PMID:10892744; Zfpm2<tm1Jml>/Zfpm2<tm1Jml> PMID:10888889
- Dnah5 (dynein, axonemal, heavy chain 5): Dnah5<hlb612>/Dnah5<hlb612> PMID:18037990; Dnah5<b2b002Clo>/Dnah5<b2b002Clo>
- Ccn1 (cellular communication network factor 1): Ccn1<tm1Lfl>/Ccn1<tm1Lfl> PMID:17023674
- b2b246Clo: b2b246Clo/b2b246Clo
- Gja5 (gap junction protein, alpha 5): Gja5<tm1Paul>/Gja5<tm1Paul> PMID:12842919
- Gpc3 (glypican 3): Gpc3<tm1Snd>/Y PMID:19733558
- Arid2 (AT-rich interaction domain 2): Arid2<tm1a(EUCOMM)Wtsi>/Arid2<tm1a(EUCOMM)Wtsi> PMID:25299188
- Cited2 (Cbp/p300-interacting transactivator, with Glu/Asp-rich carboxy-terminal domain, 2): Cited2<tm1Bha>/Cited2<tm1Bha> PMID:15475956
- Nr1d2 (nuclear receptor subfamily 1, group D, member 2): Nr1d2<tm1Dgen>/Nr1d2<tm1Dgen> PMID:27058611
- Anks6 (ankyrin repeat and sterile alpha motif domain containing 6): Anks6<tm1b(KOMP)Wtsi>/Anks6<tm1b(KOMP)Wtsi>
- Gata4 (GATA binding protein 4): Gata4<tm1Sho>/Gata4<tm1Sho> PMID:11297508
- Pitx2 (paired-like homeodomain transcription factor 2): Pitx2<tm1Kki>/Pitx2<tm1Kki> PMID:10572050; Pitx2<tm1Jfm>/Pitx2<tm1Jfm> PMID:11493526; Pitx2<tm1Hmd>/Pitx2<tm1Hmd> PMID:16835440
- Dnah11 (dynein, axonemal, heavy chain 11): Dnah11<b2b2349Clo>/Dnah11<b2b2349Clo>
- b2b3183Clo: b2b3183Clo/b2b3183Clo
